Organism: Danio rerio
Source: Alliance of Genome Resources disease annotations
Evidence codes: IEA electronic annotation

Associated genes (1):
- mre11a (MRE11 homolog A, double strand break repair nuclease): implicated via orthology, IEA based on MRE11 (Hsa), mre11 (Dme)

Disease: ataxia-telangiectasia-like disorder 1
An autosomal recessive cerebellar ataxia that is characterized clinically by progressive cerebellar degeneration resulting in ataxia and oculomotor apraxia and that has material basis in homozygous or compound heterozygous mutation in the MRE11A gene (MRE11) on chromosome 11q21.
Identifier: DOID:0081384
Synonyms: ATLD1; MRE11-RELATED CONDITION
Parent terms: is a Ataxia Telangiectasia Like Disorder
